Gene set: nascent polypeptide-associated complex
Species: Homo sapiens
Database: Harmonizome dataset COMPARTMENTS Text-mining Protein Localization Evidence Scores
Description: A heterodimeric protein complex that can reversibly bind to ribosomes, and is located in direct proximity to newly synthesized polypeptide chains as they emerge from the ribosome. (Gene Ontology, GO_0005854)
Set type: cellular component
Association: protein-cellular component associations from automated text-mining of biomedical literature
Measurement: association by text-mining

Genes (277):
NACA, CAT, SOD2, NACA3P, CASP3, GPX1, GPX4, GPX5, ARG2, ERBB2, BAX, TNF, JUN, BTF3, DECR1, MPO, HMOX1, GOT1, SYCN, ANXA5, GSR, AKT1, TP53, CRYGD, MAPK8,
GOT2, IL1B, MYB, CASP9, GSTA4, GSTA1, GHRH, GSTA3, GSTA2, TXLNG, PARP1, HOMER2, ALB, CASP8, CST3, SMUG1, EGFR, PTGS2, TXN, ICAM1, FOS, ELANE, FBXL20, SNCA, NFKBIA,
NOS3, CCL2, GSS, MMP9, HAL, TXLNA, PGR, KYAT1, ALAD, MMP2, NAT1, SLC24A2, BCL7B, POMC, F2, IL6, IGKV1-17, DNAH8, ASIC3, DDIT3, ACE, STAT3, ESR1, VIP, SLC24A1,
INS, SCN2A, MAP3K11, CCND1, DNTT, BCL2L1, OR5K1, MGAM, AIFM1, OR1J1, HSPA4, TRPC3, ABCC1, SLC22A6, CXCL8, BECN1, SLC13A5, FASLG, SLC13A1, XRCC1, TNFRSF10B, MAPK14, CLEC4F, PCBD1, PILRB,
ALPG, GCLC, ALPP, ALPL, CDKN1A, SLC13A4, NTSR1, ABCC5, MTOR, TNFSF10, GUCY2C, NPR1, NOS2, GSTP1, GRID2, PRKCSH, NOX4, ENDOG, EIF2AK3, SCN3A, TGFB1, CYP2E1, PRDX1, BCL2, GLO1,
FADD, COLQ, ATF4, TSPO, COMT, GRM2, GNRH1, SORD, CRP, CHRNA4, VEGFA, PRDX2, NACAD, GGT1, EPHB2, BIRC5, XIAP, RPL7P32, PRDX5, TH, RAC3, SEC22A, RAC1, CNPY2, DAND5,
CD4, EDN1, OPLAH, GADD45G, MAPK3, H2AX, SLC7A11, LMTK3, IL1A, CA2, SAP30BP, ABI3, G6PD, USP24, CARD8, SLC13A3, GRM5, TXNIP, SRC, CNDP1, DUSP4, GGT2P, HPN, ANKRD11, NIPSNAP3B,
ERCC1, ULK3, IL10, CYP4A11, GPR83, SMOX, MX2, DAD1, BCL7A, ABCB1, CIMIP1, SERPINE1, OXCT2, ECD, ADIPOR2, REN, GAPDH, MAPK10, CARD17P, IL4, FXYD1, ASIC5, REL, COQ8A, SNCG,
ALDH18A1, CCK, EDF1, TAC1, FRS2, VCAM1, HSP90AA1, OPRM1, UMPS, ASPRV1, NKX6-2, PCBP4, RAD54B, ATM, CDC25C, CCNE1, PDGFB, CREB1, CYBA, GRM1, APAF1, GHRHR, PCNA, PAOX, GLRX,
C3orf18, SLITRK1, TLR4, FOXN3, CARD6, ZBTB4, FOXP3, NUDT3, DRD2, TMEM131, IL2, SELE, OASL, FN1, CDK1, HYAL1, NFE2L2, PPARG, IDO1, IFNE, ABCG1, UTS2, QTRT1, CDK5R2, SERPING1,
TAP1, IL18, COX7C, NCF4, NOX1, APP, GPX6, CSF2, NFKBIB, CD34, HMGB1, MMP3, ATIC, NUPR1, CFLAR, POU3F3, GRIN2B, TPD52L1, HPGDS, CDK4, NPS, MUC5B, RGL2, MAFA, NRG1,
TCF3, MAPK9
